negative regulation of testicular blood vessel morphogenesis
Mus musculus, Gene Ontology annotations

Any process that stops, prevents, or reduces the frequency, rate or extent of blood vessel morphogenesis in the testicle.

Identifier: GO:0061369
Parent terms: is a negative regulation of blood vessel morphogenesis
Aspect: biological process
Evidence codes: IEA electronic annotation; ISO sequence orthology

Genes annotated directly (1):
- Wnt4 (WNT family member 4): involved in, IEA; ISO
